Gene set: abnormal digestive organ placement
Species: Mus musculus (genes given as human orthologs)
Database: Harmonizome dataset MPO Gene-Phenotype Associations
Description: different location or arrangement of any of the alimentary tract organs (Mammalian Phenotype Ontology, MP_0003283)
Link: http://www.informatics.jax.org/searches/Phat.cgi?id=MP:0003283
Set type: phenotype
Association: gene-phenotype associations from phenotyping studies of knockout mice
Measurement: association by various assays depending on phenotype

Genes (27):
- CCDC39 (coiled-coil domain 39 molecular ruler complex subunit)
- CFC1 (cryptic, EGF-CFC family member 1)
- CITED2 (Cbp/p300 interacting transactivator with ED-rich tail 2)
- DAW1 (dynein assembly factor with WD repeats 1)
- DNAAF2 (dynein axonemal assembly factor 2)
- DNAAF4 (dynein axonemal assembly factor 4)
- DNAH11 (dynein axonemal heavy chain 11)
- DNAH5 (dynein axonemal heavy chain 5)
- FOXJ1 (forkhead box J1)
- IFT122 (intraflagellar transport 122)
- IHH (Indian hedgehog signaling molecule)
- INVS (inversin)
- LEFTY2 (left-right determination factor 2)
- MBD4 (methyl-CpG binding domain 4, DNA glycosylase)
- MEGF8 (multiple EGF like domains 8)
- NKX3-2 (NK3 homeobox 2)
- NODAL (nodal growth differentiation factor)
- ODAD2 (outer dynein arm docking complex subunit 2)
- PDX1 (pancreatic and duodenal homeobox 1)
- PITX2 (paired like homeodomain 2)
- PKD1L1 (polycystin 1 like 1, transient receptor potential channel interacting)
- PKD2 (polycystin 2, transient receptor potential cation channel)
- SHH (sonic hedgehog signaling molecule)
- TBC1D32 (TBC1 domain family member 32)
- TCTN2 (tectonic family member 2)
- TMEM67 (transmembrane protein 67)
- ZIC3 (Zic family zinc finger 3)
